Gene list: inositol phosphate biosynthetic process
Species: Homo sapiens
Database: Harmonizome dataset GO Biological Process Annotations 2023
Description: The chemical reactions and pathways resulting in the formation of an inositol phosphate, 1,2,3,4,5,6-cyclohexanehexol, with one or more phosphate groups attached. (Gene Ontology, GO_0032958)
Link: http://amigo.geneontology.org/amigo/term/GO_0032958
Set type: biological process
Association: gene-biological process associations from curated gene annotations
Measurement: association by literature curation

Genes (11):
FGF2, IP6K1, IP6K2, IP6K3, IPMK, IPPK, ITPKA, ITPKB, ITPKC, PPIP5K1, PPIP5K2
